# presynaptic intermediate filament cytoskeleton

Organism: Rattus norvegicus
Source: Gene Ontology annotations
Aspect: cellular component
Evidence codes: IEA electronic annotation; ISO sequence orthology

The intermediate filament cytoskeleton that is part of a presynapse.

Genes annotated directly (3):
- Rad51 (RAD51 recombinase): is active in, ISO
- Nefl (neurofilament light chain): is active in, IEA; ISO
- Nefm (neurofilament medium chain): is active in, ISO

Identifier: GO:0099182
Parent terms: is a intermediate filament cytoskeleton; is a presynaptic cytoskeleton
